Organism: Homo sapiens
Source: Enrichr library Jensen TISSUES
Set type: genes or proteins expressed in a tissue or cell type
Resource: http://tissues.jensenlab.org/

Genes (21):
- ESR2 (estrogen receptor 2)
- ESR1 (estrogen receptor 1)
- SSX1 (SSX family member 1)
- ISG15 (ISG15 ubiquitin like modifier)
- PROKR1 (prokineticin receptor 1)
- HOXA10 (homeobox A10)
- VEGFA (vascular endothelial growth factor A)
- LIF (LIF interleukin 6 family cytokine)
- MUC1 (mucin 1, cell surface associated)
- WNT7A (Wnt family member 7A)
- IGFBP1 (insulin like growth factor binding protein 1)
- CDH1 (cadherin 1)
- OXTR (oxytocin receptor)
- AR (androgen receptor)
- AQP12B (aquaporin 12B)
- KLK3 (kallikrein related peptidase 3)
- PTGS2 (prostaglandin-endoperoxide synthase 2)
- PGR (progesterone receptor)
- SPP1 (secreted phosphoprotein 1)
- S100G (S100 calcium binding protein G)
- PROK1 (prokineticin 1)

Gene list: Glandular_epithelium
